Organism: Homo sapiens
Source: Harmonizome dataset JASPAR Predicted Human Transcription Factor Targets 2025
Set type: transcription factor
Association: target gene-transcription factor associations predicted using known transcription factor binding site motifs
Measurement: association by computational motif search

Genes (2500):
AKAP17A, H4C15, H3C7, API5, TMEM225B, GYPE, OR8U1, CST8, OR2L3, OR2L5, LRRC19, OR2L2, RFPL4AL1, UBE2E3, OR4M2B, TSPAN19, FABP9, MTO1, CGAS, CYLC2, RB1CC1, ITGA10, ZDHHC4, RFPL4A, OR10AG1,
KLB, MEF2C, CPAMD8, ANKFN1, ATP5MGL, LRRIQ1, TTC1, LURAP1L, LMO3, TFEC, GPR22, CD200R1, DMAC1, PRR23D2, P2RY12, DDI2, EPYC, TLCD3B, CCDC54, OR4N5, TECRL, CPA4, TRIM15, OR8H2, FGB,
IMPG1, GALNTL5, CLRN3, CAPN7, SUMO4, OR4K14, PLGLB1, PCDHA5, GNAT3, A1CF, RRAGB, ODAM, OR52N4, XPOT, MYRFL, HEBP2, DEFB114, LRRC69, RGS18, OR4S2, TMEM212, ANKRD30B, RNASE9, DEFB112, COPS5,
CD160, MCTS1, LECT2, TEX50, TNPO1, CYLC1, OR1L8, LYZL1, IL20RB, VN1R5, BUB1B-PAK6, IGFL4, PIK3C2G, IBSP, TRIM48, OR8I2, PP2D1, GYPB, KDM4F, OR6C3, CYP7A1, MSR1, IL15, TMPRSS11E, MMP12,
GLYAT, OR6C74, GIMD1, ARHGEF33, HTN1, TAAR8, TRPA1, ARHGEF9, FANCD2, VPS72, TERF2, UGT2B10, SUCNR1, STATH, PFAS, POSTN, EYS, SLCO1B3, DCAF8L2, OR4K5, OR4C45, FKBP7, BPNT1, DEFB113, METAP2,
XAGE2, TM4SF5, RHAG, MBNL2, SPMIP7, WDPCP, BMX, SSU72L5, MEP1A, ICOS, PCDHGA12, SPDYE8, CLDN23, OR5D18, ZNF136, PRR20E, KRTAP20-2, MRPS30, SEPTIN14, UGT2A1, NAALADL2, COPS2, A4GNT, CCR2, PCYOX1,
LRRC70, FABP2, MACC1, OR4K17, GMNC, FPR1, GOLGA8J, THSD1, KLRF1, PCDHA11, UBXN8, GOLGA8T, GOLGA8H, ABCA10, OR8H3, HTN3, PHOX2B, PNKD, TM4SF4, PFDN4, ADAM20, OR8G1, SSU72L3, ATP6V0D2, CPA5,
FCER1A, OR4K2, OR5D13, GULP1, GRID2, PTP4A1, LIPI, TDRD15, ABCB1, OR2M3, OR2AJ1, DHRS2, ANXA9, EBLN2, PCDHGB2, RXFP2, SPATS2L, GABRA1, CA13, ENTHD1, OR4C6, UGT2B28, SLC5A12, TMPRSS11F, TMPRSS11A,
VTA1, NIPSNAP3A, SPMIP10, DUS2, ALG13, TIGIT, OLR1, DRC2, TMEM156, ZSCAN9, OR6C2, SPAG1, HTR1F, ARSG, FCRLB, OR10G8, FUNDC2, TRIM43, SLC26A7, OR9K2, EIF2S3B, RRH, HBB, FBXO28, SERPINB3,
OR1B1, CRIPT, CFH, IFNE, OR4K13, GABRR3, RAB37, ANO3, GALNT1, OR5T2, FAM47C, RPTOR, OR2A14, AKR1E2, CTR9, ANKUB1, TRIP4, PCLAF, RBM33-DT, SCYL2, TRIM49D2, SLC38A1, GPR141, CAPN13, SPTA1,
HFE, HTR3E, OMD, OR4E2, C8A, SSU72L6, ARHGAP15, RBMS3, TRIM51, SMARCAD1, CLEC17A, APOL3, DLC1, KGD4, MEI4, PMEL, ANO5, HTR3B, IL2, RPL11, REDIC1, MUC4, ACER3, TRAF1, FDCSP,
TP63, EVI2B, CNTF, MROH9, OR6K6, MINDY4B, ZC3HAV1, NDUFS4, MRPL37, PRRG4, SH2D3C, IFI44L, SLITRK6, EFCAB3, LPA, TMPRSS15, KLRC4-KLRK1, BRIX1, HSFY1, PPP2R3B, OR2A2, KCTD4, LRRTM3, TAS2R20, SPATA31D4,
SPATA31D3, DGKB, NOX3, OR51A7, MLST8, COQ10A, ACSS3, AASDHPPT, GPR65, OTOL1, MED21, TNFAIP6, CD101, CDK1, PCDHGA5, CSN1S1, SNRNP48, SMR3A, SLC22A1, RPL23A, ELMO2, DNAI7, TRPS1, TRHDE, CHD1L,
S1PR1, LIPH, GJA9, AICDA, BTN3A3, OR2D3, OR4L1, RERGL, POU1F1, PCDHB6, DYDC2, FAM229B, PSMA7, TMEM98, ZNF664, ZBTB33, OR14A16, TRIM55, OR13G1, RNF10, SH3YL1, TAS2R16, CXCL11, MMP13, OR10A2,
CRB1, TRIM77, GPR52, HSFY2, OR13A1, MGAT4C, ST6GALNAC5, JCHAIN, UGT2B11, OR8J1, GOLGA8B, IFNG, PKD2L2, PCDHB12, KRTAP2-2, PLN, CLEC4G, B3GNT6, DSCAM, TM4SF20, PAK4, DOT1L, ABCA6, PDK4, LSM6,
FAM240A, ZFAND2B, CDC73, CD163, ADH7, KLHL41, KDM3A, MFN1, CYP4B1, OR6C68, OR10A7, GOLGA8N, LRRC37A2, YY2, OR5AL1, TMEM202, NME9, OR4M1, ADAM28, ZEB2, IL36RN, PPP1R3A, OR9H1, OR51E2, OR51C1,
ATF7, KDSR-DT, CUL4B, LYG2, CXCL13, SDC2, TAAR1, OSTN, OR2G6, IL21, DMXL1, CGGBP1, DEFB119, MRNIP, PCDHGA9, RPL4, CREB5, STX11, B3GNT4, ZNF880, RNF114, MAPRE2, TAAR9, KLRC2, PARP15,
CEACAM21, IGIP, FASLG, IL9, MAGEA8, DNAAF4, SYT1, GJE1, CD2, GRAMD2B, SCHIP1, IFIT3, SPATA9, SUPT20HL1, ANKRD33, ZNF879, TMPRSS11D, OR5L1, SERPINA9, KIF3B, DMTF1, OR2G3, CSTL1, AMPD1, GARIN6,
XIRP2, PSMB2, PLG, LRRC2, ZNF224, ZBBX, H2BW2, LRRC37A3, PORCN, TULP2, OPN3, DKK2, PAGE2, POLR1E, PTRH2, AMY2B, FBF1, SMTN, ZIM3, TMEM52B, PRR27, CLDN6, COL14A1, TAAR6, CR2,
OR4A47, TTC39C, CLDN12, NBDY, TAF5, ESD, ATF6, GLRA3, SDHAF1, OR7D4, CEP290, MRS2, KIFAP3, ARTN, PAPPA, PCDHGA10, MSANTD3-TMEFF1, FSTL5, OR10Z1, WDR76, MFAP1, OR4D10, ETFRF1, B3GLCT, CAPNS2,
OR4Q2, ABCG1, CNGB3, LRIT3, DPP10, KIF2B, SMCO3, PTHLH, PCDHB1, SOSTDC1, ADGRL2, ULBP2, REG3G, KYNU, EIF3C, VWA2, OR8K5, EVI5, MMP10, ZPBP, RPGRIP1, MPZL3, SCPPPQ1, TMIGD3, SLC45A2,
OR8H1, ZRANB1, TM6SF1, CT83, PAGE5, FAR1, CDH19, RGS21, CYP4X1, PLGLB2, APOOL, NAP1L5, AKR1C4, GPRC6A, MPV17L, FANCL, DDX19A, KIAA0586, ASB14, TCEAL1, DRICH1, OR5D14, NR5A2, SUGCT, LEAP2,
POT1, PCDHB4, PCDHA2, IFNA5, ASB11, DTNA, SPINK6, C3AR1, ZNF713, OR51F2, SMR3B, LRRC39, OR11H1, OR11H12, FIBIN, ANGPTL3, AFF1, OR52E5, MYLK4, SLC7A13, PCDHB14, OR6C65, VN1R1, CDRT4, ATXN7L3B,
CCDC172, PRAMEF26, SERPINB4, BAZ2B, SSBP1, CSNK2A2IP, CEPT1, PTPRU, CLEC2D, OR2J3, AMTN, ARHGEF26, PCDHA10, HSD17B13, PHF24, RNASE6, ZBTB8A, COL28A1, BTN3A2, OR5D16, H2BC4, NPIPB7, OPN1MW3, KLRC1, RBM44,
OR1A2, PDE8B, OCLN, GALNTL6, CTAGE8, MC2R, HAPLN1, ASCL3, PLPP6, IL17F, SLCO1B1, OR2W3, RYR1, RSPH9, PCDHA9, UBN2, IGSF6, SKAP2, ZNF675, PCDHGB7, TANK, CCL18, GPA33, TMLHE, SPRY1,
COLEC10, ZNF620, ZNF619, BNIP3L, IFNA1, PLSCR5, DEFB130A, OPRPN, NPVF, LRGUK, FOXR1, TPCN1, BMP4, DRC10, ZNF114, NRP2, GLMN, NFIA, EPGN, TRAFD1, HADH, FBN2, CD53, NEO1, TAF11L12,
GABRA2, ACSM4, BCHE, PRAMEF9, HSD3B2, CTAGE15, OR13D1, HABP2, OR2T11, COBLL1, OR2T33, REPIN1, EFCAB11, ABCA9, DYRK1A, OR4Q3, AKR1C1, EVA1A, RFC3, IL22RA2, OR1I1, SLC25A46, HEPH, LAMP5, CPHXL,
EHHADH, FPR2, SPRR2E, RBM7, GPR21, GLRA2, NEIL1, DEFB131B, GFRAL, RPN2, OR11H4, PAPOLG, SMYD1, DNAJC8, RAP1B, OR14L1, BBOX1, TUBGCP5, AGR3, TMEM101, HLA-DQA2, DEFB107B, CDKL4, LRRC17, OR6C6,
OR2B6, TXNDC9, PCDHA1, TRIB3, COX7A2, SERF1A, SERF1B, DEFB130B, XCL2, STARD3NL, CASP5, PCDHA6, FOXN3, SLC14A2, PNLIPRP3, TXLNB, LPL, DSG1, G6PC1, HTR1E, PRPSAP2, GPR18, ERMN, ZNF90, SCG2,
GOLGA8S, GOLGA8F, OR10W1, MSANTD5, RAB34, DDX60L, CLCA1, PPP1R15A, UBQLN2, CTLA4, UBE2NL, ANKS1A, TAF11, PXYLP1, GNG11, PYDC2, RBMXL2, OR2T5, SERPINB8, CACYBP, CCDC74A, SLF1, OR5P3, CLEC7A, NYAP2,
ITGA1, PELO, EIF4EBP2, CTNNB1, TYRO3, PCDHGA11, TARP, OVCH2, ATG10, SIDT1, TMEM191B, OR4C3, TMEM71, PCDHB11, ANXA10, SEC24B, PEX11G, OR4K15, OR1R1, GZMK, CFI, FSBP, PKD1L2, ST3GAL4, OR5M3,
MAB21L2, NEUROD6, VAPB, KRTAP3-2, TNFRSF19, CCDC22, KRTAP20-1, NLRP2B, ECM2, GEN1, LONP2, NFKBIZ, DAOA, CRADD, TRIM43B, DDX18, ZNF383, ZNF585B, POU2AF2, PBOV1, MYH2, INTS6L, KNSTRN, MOG, OR2F1,
MYH10, CRYBG1, IZUMO2, SPDYA, IFNA21, ARMH3, PM20D1, INPP4A, GLIS3, HEPN1, F9, ERICH2, ZNF546, RFTN2, OR14C36, OR5K4, GYS2, NPFFR2, COL10A1, NBPF4, RRAD, ZNF735, OR10A3, PRKD1, PRL,
WFDC11, SERPINI2, MYL1, NXF3, OR5W2, ZNF800, LIPM, PCDHB2, PCDHB16, KRTAP9-1, NTMT2, ZC2HC1B, TRIM64, GUCY2D, GALNT5, PAGE2B, ALMS1, TNFSF15, TAS2R7, TMEM219, SYNPR, SMPDL3B, DTD1, HLA-B, PLA2G4A,
PPP1R26, SLC13A1, LRFN3, COL4A6, COL4A5, SGF29, CDH10, TAFA4, TRIM39, KANSL1, TATDN3, FKTN, OR10G3, OR10K2, OR2A25, RERG, OR5L2, IL12RB2, GRM3, TMPRSS11B, ASMT, RGS20, DHDDS, PDK2, KRCC1,
OR5J2, OR4C16, CENPI, TUSC3, AGXT, SWT1, LRTM3, SLC22A10, STAT1, HNRNPA1L2, TAFA2, LRRTM2, RAB18, HAO2, LDHB, NAALAD2, CLNK, TDO2, FAM153A, TCEAL2, OR4P4, NCR3LG1, TFB1M, MRGPRX4, ZNF157,
OR8K3, RGPD1, CPB2, ZNF430, CAV2, TCEAL6, TEX101, TCTN2, ZNF124, GPR15, NREP, HLA-G, SCG5, MYH13, DYNC2LI1, PRDM9, F13B, FBXW10, CYP3A7-CYP3A51P, TAS2R8, PCSK2, OR56B4, ZC3H15, ZNF765, KLRF2,
RFLNB, TNKS, UPK1B, PCDHB15, DAW1, NPIPB6, CCN6, NOBOX, TMEM260, POLR2K, CPE, ISY1-RAB43, SLC18A1, COMMD4, SUCO, MIPEP, TRIM13, NANS, MRPS35, IFNAR1, ZNF235, TBR1, MIA3, NEMF, DNM3,
BMAL1, SLC22A9, JHY, OR4F17, NUBPL, COQ8A, CATSPERB, TYW1B, PRAMEF7, OR5B3, UGT2A3, TAFA3, KRTAP6-2, DMRTB1, MON1B, RNF8, SLC35A3, APOL6, IFNA8, NPIPA5, TRAPPC3L, BTK, RPL36A, ZNF175, ARK2N,
ZNF280A, CUBN, LYPLAL1, SLCO2B1, POP5, KLF5, IFT81, CNTNAP4, ZMPSTE24, SPATA7, GNG5, PMP2, SS18L2, SOAT1, WDR11, PI16, SGCG, KCTD15, CRISP3, IFNB1, MIURF, TRPC1, MAT2B, NUP35, IFNA17,
PNLIP, EIF3B, SMAD1, IFNA7, IFNA14, CLEC10A, FNDC7, SLC31A2, FAM3C, RPS24, CRACD, SLCO1B3-SLCO1B7, CDH26, OR2L13, EAPP, IRF1, SLAMF7, FAABTP, AP5M1, ARSH, SEC24D, OR7C2, MYO1A, SEPSECS, PCDHA3,
MS4A1, PCDHB5, HJV, DEFB131A, PDXDC1, CALHM4, SCML4, DDHD2, SRBD1, IRAG2, TDP1, LIPF, RCOR3, COG6, OR5A2, CUTC, LCOR, MYPN, NR2F2, AGR2, OR4D9, GJA8, HMMR, CDC14A, NMBR,
SLC4A4, ZNF561, GFRA1, OMG, HLA-DQB2, OR2M2, TNFSF8, TUBAL3, SLC2A11, KCTD5, TLR7, ADGRF1, XRRA1, SPCS2, DEFB128, IFI44, TLR1, TLR6, ZNF705G, IL26, B3GAT3, PGAP1, VDAC2, KRTAP21-3, ZNG1E,
TAF7, LMO1, NELL2, CNIH4, ETAA1, AKAP12, FAM13B, OR5T3, IDO1, LNC-LBCS, RASSF9, TTR, LIMS1, MICAL1, PDE7B, GNAT2, UGT2A2, LARP1B, FSD2, SRI, MISP3, OR2J1, IMPG2, PPM1A, KCNE2,
TRIM23, DTX2, TMEM39B, TMPRSS2, TTC36, SIRPG, SLITRK5, COQ7, ATG4C, SCN3A, KRT28, CABIN1, WDR41, STRIT1, POU3F4, PDHA2, RIOK3, APBB1IP, MBD3L5, UGCG, BICRAL, GOLPH3L, MGAT4A, DDR1, FGF12,
FPGT-TNNI3K, GABRR2, DPPA2, TRIM51G, OR2M5, CASQ2, TRIM24, NPIPB11, BAAT, EXOC1, CCDC175, CRISP1, SASS6, DNASE2B, MRPS27, DMAP1, IYD, OR1C1, OR10C1, MYCT1, STAP1, MYH8, GDA, UNC5D, PPP1R11,
HSD17B12, DORIP1, OPN5, COX7A2L, ASB15, OR4E1, VCAM1, OR2T12, GOLGA7B, FAM151B, SELENOI, HLF, ZEB1, PCDHA7, CFAP299, TMT1A, SAYSD1, CRYGC, CLASRP, OR5BS1, MUC15, OR2T10, CAVIN4, RMDN1, CPNE3,
LCMT1, UHMK1, CHURC1-FNTB, ZNF66, ARL4D, GPNMB, FUT5, KCTD6, SPRR3, ZNF804A, IARS1, CEP44, F11R, ATF7IP, PCDHA8, WDR49, ZFP2, DDX56, SPATA31G1, PRCP, HTR3C, SNX12, ZNF17, KLHL6, PRDM7,
APLP2, EID1, HBS1L, TPSAB1, CALCRL, TMEM150B, OR2K2, VIM, ARL8B, IFNK, CD69, SNTG1, BMP10, TEK, SAMD9L, PIK3C3, ATMIN, RUNDC3B, GRIK5, GRPR, RXFP1, GRM7, UNC45A, CCDC70, TRPM8,
ROS1, PSMA6, BOLL, CASP1, LRRN3, CP, RAB14, STEAP2, TRPC6, BDH1, MOCS2, CNKSR2, PLEKHG7, C2CD4A, EEF1A1, MPZ, GSTA2, TASL, OR56B1, PARN, NME1, EYA4, FIGN, ATP5PB, SPDYE11,
SPDYE12, NFKB2, ZNF716, CIDEC, KRTAP15-1, SPINK13, NEU3, MRPL47, NDUFB5, ALOX15B, KCTD18, TINAGL1, SLC15A5, SEC23A, ADGRL3, GPR85, CRYGS, GOLGA1, TRIM6-TRIM34, CCDC124, KRTAP20-3, CXCR1, RSPH4A, PCDHGB4, BCO2,
GMNN, KLHL12, GIPC3, IL17RD, KRTAP4-8, SLC9B2, NANOGNB, CFAP126, TOM1, PCDHB8, CFAP206, PCDHGA3, IQCJ, MKRN2OS, ZNF705A, ZFP1, IFT88, OR2A12, ZNF85, WFDC10A, OR52P1, RXRG, ZAR1, AKAP7, MS4A6A,
OR1Q1, FCGR1A, KRT222, ANAPC16, RBMY1E, RBMY1D, LEKR1, PTCRA, DCAF13, TRIM60, MARCHF7, ZNF500, LRRC9, MARCHF2, OR4A5, UGT2B7, IL18, MAGED2, MYRIP, H2BC9, FUZ, KCNJ8, SLC16A7, DCP1A, TEX13D,
SLC2A2, TERB2, LGALS3, RBMY1F, ITFG1, NEK7, COL5A2, TIMM9, SPATA31D1, ZNG1F, MAP1LC3C, CRIPTO3, OR5K2, ZCCHC13, SAMD15, POLR3E, COMMD5, DHRS9, SPATA21, FMO1, OR5H1, HEPACAM2, FGG, GEMIN2, OLAH,
OR2M4, DNAJC12, CXCL10, MFSD11, SRPK2, TAF1B, CDSN, MRFAP1L2, RAB33B, EXO5, OR12D2, P2RY10, CHCHD2, CCDC91, PLEKHB2, FTO, CD40LG, IL23R, PCDHGA7, OTX2, KIF20B, PRAMEF12, SELENOP, IAPP, EPHX4,
NACA, ARMCX5-GPRASP2, WNT16, PTPRC, KRTAP21-2, MTFR1, PCSK1, PPP1R1C, MRPL54, NSUN6, ARL5B, RYBP, MUC19, NOTO, TUBE1, SLC38A11, M6PR, TMPRSS7, PCDHGA6, OR4N4C, TMEM207, RPA4, OR51T1, TRIM68, ARMC1,
TUBGCP4, OOSP1, NXPE4, FGFBP2, MOGAT1, PCDHB9, ADH1B, RPE65, AARSD1, KCNS1, ZNF84, NME4, DSPP, CPM, OR2T3, C1QTNF7, PROC, FOXG1, PTX3, KERA, NSRP1, ZDBF2, FLG2, CYB5R2, ZNF575,
NDUFV2, LOC101928965, OR6Y1, DYNAP, HNRNPCL4, CD83, SCN1A, CDH12, TMEM186, FSHR, FMO4, TVP23B, CFAP77, HOXC6, OR4D11, RPGRIP1L, OR5B12, SYTL5, PRRX1, DAPK1, ALG10B, KRTAP13-3, RDH12, TMED6, PLSCR4,
TNIP3, ASB17, CRISP2, SERPINB13, SRFBP1, ACOD1, RGL4, SLC25A21, TCERG1, NXT2, MTFP1, FZD6, NEBL, ACSM6, SERTM2, ANTXR2, DRD3, CDC16, RETNLB, IDS, KRTAP19-6, PPP2R3A, TET2, GPAT4, ATP12A,
ATAD1, ATG4D, SPARCL1, NUSAP1, DUXA, MARS2, BMPER, CCDC116, SMAD9, KIAA0408, SPAST, DCD, MYH1, KCNJ15, CCR8, SCOC, GPC5, IL10RB, ABT1, SLC71A2, HMSD, PPIG, ARMCX1, SH3BGRL, CABLES1,
OSBPL1A, GSTA1, L3MBTL1, CCDC81, SQOR, TPD52, LY6G6F, PBX1, PTPRQ, ZNF181, GPAM, SEC11C, NDNF, EBAG9, HAS2, RAB9B, FAM240B, MCM8, ZDHHC23, VSIG1, OR13C9, TAS2R39, SPO11, SLC38A9, LIX1,
RBL1, CYTIP, ZNF554, SLC35F4, THUMPD2, OR2W1, MANBAL, SPRYD4, SLC23A1, SYK, UPK3B, FOXC2, ZNF30, FSHB, NHLH2, KDM2B, PGBD1, MAGEB3, KCTD20, CD200R1L, TMEM139, SLC28A2, EPB41L1, MRLN, CNPY3,
RTL8C, RNASE3, IFNA10, PSKH2, OR4F15, DZIP3, IGFL2, TAX1BP1, PSMC1, IFI27L2, RPUSD2, DPH2, ZNF451, DUSP19, LBP, AGFG2, NAE1, SLC34A2, VEGFD, CLPSL1, CYP3A5, KRTAP4-6, SNX2, MYL2, ZNF268,
SLC25A38, SBDS, IFNAR2, FAM47B, OR6C4, KRTAP3-1, OR5I1, CDKN3, CXCL8, RGPD8, CDC42SE2, CCDC15, SLC2A12, TBCA, XCL1, GABRG2, NCOA7, CREBRF, CCNB1IP1, MGME1, OR4A15, ANKEF1, OTUD6B, CWC22, ASDURF,
RBM10, PNN, SUN3, ZFP69, MBOAT4, PDCD2, CFHR5, OR52I1, GPHRA, ZSCAN5C, KRT20, SMC4, PKIG, MALRD1, SAMSN1, OR5M9, NTRK2, OR5H15, MYOT, FRG2C, EZHIP, LRRC8D, SPINK1, TRDN, KCNU1,
FIGNL1, RIPOR1, CTIF, MSANTD3, FAM204A, INSIG2, DCT, VDAC3, TMSB4X, COL6A3, SIRPA, PACRG, ATP6V1G3, DNTT, CEP128, NAB1, SPART, GSTA5, OCIAD1, ZNF396, TMEM17, DCN, CDC20B, KRTAP9-8, OR4C46,
ST8SIA2, PERP, BABAM1, CCDC47, TPD52L1, OR2T8, KAT14, PIN4, KRT24, CTTN, GRIPAP1, OR1J4, CAPNS1, COMMD3, PPIP5K2, GIN1, NOX1, ZNF519, PARP11, SEC61A1, ADPRH, TMEM179, XPR1, ZNF292, PPP1R10,
SOCS4, PMS2, POLR2G, ZNF160, EXOSC3, MINDY2, CPNE2, OLIG1, OR2B8, GSTO2, FAM110B, UBASH3A, OR13C8, ZNF729, POLR3G, GNG10, KCNMB3, ZMIZ2, CNTN5, DHX40, HAO1, VKORC1, SARS1, HELT, SUPT20H,
AK4, TMEM86A, EXOC3L1, EDA, ETNK1, DTX4, TGFBR3, ENAM, GLYATL3, OR8A1, MYOM1, ZBED2, APBA2, OR2AP1, CCZ1B, THEMIS, FER, SNX10, SLC25A31, SRD5A3, XRN2, UCK2, SLC11A2, PRRC2A, NPIPB12,
RBM11, STAT4, SLC52A1, ATP6V1C1, SIGLEC16, FZR1, FBXO8, SCAF11, DNM1L, DEFB134, CCNDBP1, OR4K1, TMEM192, FNBP1L, CSDC2, MRRF, BCAS2, STK31, ASB9, TECTB, SEC24A, USP25, SLC25A36, U2SURP, ZNG1B,
SREK1IP1, OR6M1, SHQ1, PRPF18, RGS4, SPMAP2L, PPP1R2C, ZP2, IL36R, DUSP28, CTSL, BAALC, SNRNP70, MFAP3L, SAMD7, COPS3, EFCAB5, GSDMC, TOMM20L, GCM1, CYP2C19, GXYLT2, ASCC3, DYTN, PAFAH1B1,
EPC1, HIC2, PEX7, CTNNBL1, PRKAR2B, SCG3, TOE1, SELENOK, SF3B2, OR2B2, DYNLT5, AGTR1, PKN2, ZBED1, RNF32, GUCY2F, OOSP4B, RPS26, SMIM10L1, PACRGL, COQ5, RHOBTB3, MYL7, OR5T1, TMPRSS3,
ZFX, ZNF486, STK17B, SNX24, TRMT13, POLR3B, ZNF484, FASTKD1, OR5H6, OR10G7, RBIS, OR8K1, MAGEB16, ABCG8, NUP205, LRRC31, TCAF1, RGS3, KRTAP19-3, SNTN, SCD, ITPRID1, RAD52, OR52N5, GNG2,
PLA2G4C, ASIC5, RHOU, C1D, FLACC1, UBTFL1, H2AC11, NLRP8, PPP1R36, OR11H7, TBATA, TRIML1, ECM1, GGA2, OR9G4, CARD6, FARSB, RUNX2, TTLL2, JADE3, ADAM32, ADAM7, MPP2, ANKRD44, PABPC3,
SEMG1, NCAM1, ZNF766, KRTAP22-2, SLC16A10, KLF7, SHROOM3, ZNF610, PSD4, DYNC2H1, OR9I1, PSMD6, TIRAP, NOD2, SOX4, TMEM126A, ALPK2, LRRTM4, INPP1, MYH15, CYBRD1, DEGS1, TAS2R1, MAB21L3, CXXC4,
TPBG, INTS7, DTL, PRSS58, IZUMO3, ERMP1, ZNF473, CBY1, MAGEB10, ATL1, PCDHB13, NLE1, TMTC3, PCDHA4, MARVELD2, WDR17, HOXD11, BFAR, KRTAP6-1, OR2B3, PMPCB, ZNF674, MSTN, CMC2, TGFBR1,
CD163L1, ZNF366, TMEM106B, NFAT5, EMB, SEPTIN2, PAQR9, RAVER2, TRIM22, CLEC4M, CRNN, OR6C1, KCNJ16, FAM43B, PLS3, AGK, VHL, NNT, BAG2, SPINT1, ZNF813, OR1L4, TRO, TCEAL4, TMED9,
QRSL1, RTN4IP1, LOC100996750, CAMLG, MOV10L1, EVI2A, GHRHR, OR9G9, NAA35, ZNF112, RUBCNL, NPIPB3, NPIPB4, SYAP1, PSMD7, AKR1C3, OR6F1, GARIN4, COPS4, CYP4Z1, OXSM, GCNT3, LCE2D, PLPPR2, HNRNPAB,
MMP7, BLM, NDC1, MGAM, CRACR2A, FBXL2, DNAJC15, FRRS1, ARL6IP5, FMNL1-AS1, ARG2, THG1L, VPS13A, SPINK8, STYK1, EFCAB13, TRPC7, FMO5, RFC5, MYO1B, SPINK14, OR2T1, G2E3, SYT4, METTL14,
PLEKHO1, OR2Z1, TMEM209, HYLS1, SFT2D1, GCG, AFF3, GYG1, ADAM21, SYNJ2BP, CLEC4A, GSDMB, AKAP14, CBFA2T2, PTPRM, HIPK1, PELI2, TRIM49C, RSBN1L, ZNF205, ZYG11A, SATL1, ZNF711, LCE3C, PMCH,
GTF2E1, OR5AC2, CADPS, MPG, BANF2, NANOS1, NUDT4B, MRPL1, NLGN4Y, GRHL3, DDX47, CD84, ACBD7, FAM227B, NUS1, CABS1, NACA2, TSHB, OR10H4, CAB39, EIF3I, PTPMT1, GBP4, TNFSF18, NUDT15,
KCNJ6, HEMK2, OR4C15, KCNH5, ALDH1L2, WASHC4, ACKR4, HOXA6, HMGCR, IFNW1, FAM177A1, OR6C70, CLRN1, MOV10, SMIM19, PGM1, USP47, DSG4, CSNK2A3, KRTAP20-4, BSPH1, IL33R, IL18R1, ZNF641, CST9L,
FAM47E-STBD1, ENPP4, DEFB125, TCN1, ZNF107, CKAP4, COX8C, ZSWIM2, NCMAP, ZNF2, SMIM43, NKAPD1, MEAK7, DNAJB4, RNPEP, OR11H2, RPA3, PPFIBP1, RNF133, UVRAG, SPINT4, UTS2, EXTL3, ZNF227, MAP4K4,
CRLF2, COL4A2, PLA1A, DACT1, EED, OR2L8, TLR8, ZNF24, PI4K2A, TMEM154, HAVCR1, TXNIP, TAL2, PDE6C, ITGBL1, CCNG1, CALD1, ZNF728, AP4S1, DEDD, ZKSCAN2, SPRR2B, OR56B2, CERCAM, NKTR,
CALU, KLHL32, REG4, IKZF3, GLIPR1L1, PRKDC, MCM4, OR1L3, ADRA1B, IMP4, OR2J2, XRCC4, SSB, INSL5, FCF1, AREL1, LYRM9, COX4I1, CBLN2, USO1, PCDHA12, RTRAF, PIKFYVE, FRMD7, FAM246B,
PROCR, UGT2B15, RBM45, CFAP210, EAF1, BLID, OR2T27, SASH1, CALM1, USH2A, CLPSL2, TUBD1, NPIPB5, VCF1, GPR171, EXT2, OR5M1, KRTAP7-1, TVP23C-CDRT4, OR2AK2, TLCD4, RPS6KA6, EPG5, FOLR3, VSIG2,
SC5D, RBM14-RBM4, SEMA3C, FAM222A, MBIP, RPL22L1, GRIA4, CHMP7, ZNF726, GP5, CSTF3, LDLRAD2, MSH5, OR2A42, ALDH1A1, GPHB5, SSR3, DCAF7, CEP126, VAMP7, AFM, PWWP3B, UBR3, TRAPPC6A, RPL21,
OR7A5, OR7C1, NPL, PCNA, GTF3C6, TBXAS1, SP140, COX16, ZNF354C, CASR, GTF2E2, DEFB110, OR51I2, DAZAP1, DOP1A, MEST, OR4N4, GALNT3, SLC22A7, SREK1, GJA10, LDHC, DBR1, LRIF1, SH3GLB1,
CELF5, ARHGAP10, CES5A, RNASEL, OR2I1, SLFN5, BLOC1S1, PAICS, MDN1, ZNF22, PCDHGB5, MTRES1, FLYWCH1, CNTNAP2, OR2T6, C4BPA, IFT52, CTNNA2, CAPSL, CASP12, RIPPLY3, AWAT1, PSMD14, ISG20, OOSP4A,
KRTAP3-3, SLC36A4, PRKCB, PLEK, ABI3BP, NLRP4, MAGEH1, LRRD1, RBBP8, ZNF549, ARHGEF18, PDHX, LARP7, OR5F1, MRPL50, COL21A1, RAD17, SERPINE3, ZNF286A, S100PBP, MCUB, THRSP, CLCC1, AHRR, STAT2,
DEUP1, ITIH6, RPTN, UBQLNL, P4HTM, ZNF596, CT47C1, MS4A2, DEFB107A, NTS, NUP42, MGA, FBXO9, PCDHA13, HTR3A, AOC1, WASH8P, PRAMEF15, PRAMEF5, OR8U3, TMEM63B, ST8SIA3, FICD, FAM20B, MDFI,
RPS7, TRMT11, OOSP2, DHX36, IL18RAP, BROX, STT3A, OR51L1, RNF11, PPP1R21, OR5V1, FBXO16, PCNX4, GAPT, KCNJ13, LGALS8, CSTA, CRIM1, PIBF1, SPATA18, TNFRSF1B, ADGRE2, PARD3, NXF2B, EEF1B2,
ITGAD, CCR6, RBM28, H2BC21, H2AC20, HEY2, CRCP, GPR55, MUC20, OR51B4, CHAMP1, SPATA13, C8B, RSRC1, RIPPLY2, LRRC66, LUM, PRR32, NLRP12, XDH, ZSCAN12, DTD2, ZNF23, KRTAP17-1, CDCA7,
CWF19L2, HSD17B6, SUPT6H, DSG3, CMTR1, MMRN1, FAM170A, VWC2L, GJA1, FSIP1, C1QTNF9, CD4, PIK3CG, PNPLA8, GASK1A, CIROZ, OR10G4, STOML3, PTCHD4, WDR3, UTP6, GNL3, HSPB8, BCO1, NMT1,
PCDHGB3, DIRAS3, YPEL2, PPIP5K1, SIN3A, ERLN, LDHD, UQCC3, IFIT5, THSD4, HMGN5, PPIAP39, MLIP, ACAD10, C6orf89, SMOX, MBTPS2, KRTAP10-8, CADPS2, GLIPR1L2, CDK7, RAB27B, H2BN1, ZNF786, MPEG1,
CR1, PDILT, KLHL4, URB1, ATP6V1G2, IL12B, POLR1H, OTP, NDEL1, KCNJ2, OR4F6, INTS8, GPR183, TNRC18, CFC1, ZNF639, OR52A1, SGMS2, PRKCI, OR51M1, ZNF677, SSMEM1, GRM1, LY6G6F-LY6G6D, KRT26,
CDH20, PRSS23, HDAC1, ESR2, SCO1, AFG1L, IGSF23, OR51F1, ANK2, HYDIN, PDCD6IP, VCL, ABCC10, ASB12, KIFC3, HOXC4, STIM1, SNX7, H2BC5, APOH, TMEM273, GLB1L3, NME5, DHX29, RNASE1,
FAM174B, SKA3, IL24, OSTM1, NR2E1, RNF43, SLC4A5, TPH1, NEUROD4, MTR, SRR, PXT1, FCRL4, KLRC3, THADA, IL13RA1, MTRFR, PI4KB, OR6B1, BRMS1L, RTL9, OR4A16, ZNF397, RSPH10B2, RBMX,
SMAD5, TBPL1, FANCC, SLC1A3, MBD3L2B, ARL14EP, PSMA4, LMOD3, RTN3, SCAND1, MBTPS1, NUFIP1, GPALPP1, CD68, RNF220, TNFRSF11B, FNDC4, MAP4K5, SLC25A41, BCAS4, SEH1L, SSX4, DGKH, SNCAIP, FBXL7,
OR13H1, RPL36A-HNRNPH2, SAP30, SPRR1A, PBRM1, EVX1, RTCB, USP5, CFTR, TECTA, ZNF536, PRMT1, TMED7-TICAM2, GSX2, KIAA1586, CD226, QSER1, LDAH, SNRPN, IFIT1, TARM1, VPS45, TSHZ1, OR4D1, RWDD1

Set: PHOX2A
paired-like homeobox 2a. The protein encoded by this gene contains a paired-like homeodomain most similar to that of the Drosophila aristaless gene product. The encoded protein plays a central role in development of the autonomic nervous system. It regulates the expression of tyrosine hydroxylase and dopamine beta-hydroxylase, two catecholaminergic biosynthetic enzymes essential for the differentiation and maintenance of the noradrenergic neurotransmitter phenotype. The encoded protein has also been shown to regulate transcription of the alpha3 nicotinic acetylcholine receptor gene. Mutations in this gene have been associated with autosomal recessive congenital fibrosis of the extraocular muscles. [provided by RefSeq, Jul 2008] (NCBI Entrez Gene Database, 401)
Link: https://ncbi.nlm.nih.gov/gene/401
